Gene list: GOBP_MANCHETTE_ASSEMBLY
Species: Mus musculus
Database: MSigDB 2026.2.Mm, GO biological process
Description: manchette assembly
Exact source: GO:1905198

Members (15):
- Cfap53 (cilia and flagella associated protein 53)
- Stk33 (serine/threonine kinase 33)
- Ccdc181 (coiled-coil domain containing 181)
- Cylc2 (cylicin, basic protein of sperm head cytoskeleton 2)
- Pfn4 (profilin family, member 4)
- Cep131 (centrosomal protein 131)
- Hook1 (hook microtubule tethering protein 1)
- Meig1 (meiosis expressed gene 1)
- Ccdc178 (coiled coil domain containing 178)
- Ccdc183 (coiled-coil domain containing 183)
- Spag17 (sperm associated antigen 17)
- Ccdc146 (coiled-coil domain containing 146)
- Ift56 (intraflagellar transport 56)
- Axdnd1 (axonemal dynein light chain domain containing 1)
- Cfap70 (cilia and flagella associated protein 70)
